microRNA set: PLEKHG3
Species: Homo sapiens
Database: miEAA, miRTarBase mature

microRNAs (57):
hsa-miR-122-3p, hsa-miR-1265, hsa-miR-1273h-5p, hsa-miR-1293, hsa-miR-149-3p, hsa-miR-2392, hsa-miR-25-5p, hsa-miR-30b-3p, hsa-miR-3165, hsa-miR-3192-5p, hsa-miR-335-5p, hsa-miR-339-5p, hsa-miR-3613-3p, hsa-miR-362-5p, hsa-miR-3622a-3p, hsa-miR-3622b-3p, hsa-miR-363-5p, hsa-miR-3689a-3p, hsa-miR-3689b-3p, hsa-miR-3689c, hsa-miR-371a-5p, hsa-miR-371b-5p, hsa-miR-372-5p, hsa-miR-373-5p, hsa-miR-377-5p,
hsa-miR-4483, hsa-miR-4668-3p, hsa-miR-4728-5p, hsa-miR-4786-5p, hsa-miR-490-3p, hsa-miR-500a-5p, hsa-miR-500b-5p, hsa-miR-505-3p, hsa-miR-511-5p, hsa-miR-544b, hsa-miR-548c-3p, hsa-miR-6086, hsa-miR-6134, hsa-miR-616-5p, hsa-miR-658, hsa-miR-6740-3p, hsa-miR-6745, hsa-miR-6748-5p, hsa-miR-6756-5p, hsa-miR-6765-3p, hsa-miR-6766-5p, hsa-miR-6769a-5p, hsa-miR-6769b-5p, hsa-miR-6779-5p, hsa-miR-6780a-5p,
hsa-miR-6785-5p, hsa-miR-6799-5p, hsa-miR-6801-5p, hsa-miR-6883-5p, hsa-miR-7106-5p, hsa-miR-7162-3p, hsa-miR-7851-3p
